Curated Gene Ontology annotations of one organism
Evidence codes: IPI physical interaction; ISS sequence or structural similarity

glycine-tRNA ligase activity (molecular function, GO:0004820)
- glyQS (Glycine--tRNA ligase): enables, ISS

identical protein binding (molecular function, GO:0042802)
- Mfl530 (ribonucleoside-diphosphate reductase): enables, IPI with UniProtKB:Q6F0T5 PMID:30429545

protein dimerization activity (molecular function, GO:0046983)
- glyQS: enables, ISS

Organism: Mesoplasma florum L1
